pyrimidine dimer repair by nucleotide-excision repair
Candida dubliniensis CD36, Gene Ontology annotations

The repair of UV-induced T-T, C-T, and C-C dimers by the recognition and removal of the damaged DNA strand from the DNA helix as an oligonucleotide. The small gap left in the DNA helix is filled in by the sequential action of DNA polymerase and DNA ligase.

Identifier: GO:0000720
Parent terms: is a nucleotide-excision repair; is a pyrimidine dimer repair
Aspect: biological process
Evidence codes: IEA electronic annotation

Genes annotated directly (1):
- RAD16 (DNA repair protein): acts upstream of or within, IEA
